Organism: Mus musculus
Source: ChIP-Atlas target genes
Method: ChIP-seq peaks within 1 kb of the transcription start site, averaged over public experiments; at most 1,000 genes are listed

Genes ranked by mean peak score (1000):
Sfi1, Dux, Gm51573, Erdr1x, Hjurp, A730008H23Rik, Zfp978, Fut8, Rrs1, H2-Q8, H2-Q6, Fam177a2, Fam177a, Msh4, Twf1, Cmtm6, Pbp2, Marchf10, Cnep1r1, 3110040M04Rik, Srprb, Kif15, 1110059G10Rik, Mrps18c, Helq,
Hs3st5, H13, Zfp12, Zfp346, Acer2, Ptprb, Chgb, Tatdn3, Nsl1, Cep72, Sema4f, Serpinb6a, Ripk1, A830018L16Rik, Nrsn1, Klhdc10, Zfp786, Polr3h, Mgat1, Cog3, Atg16l1, Armc1, Pskh1, Dimt1, Rtn1,
Ccdc30, Wdr70, Cnih4, Nek2, Hlcs, Gm3500, Krtap9-20, Dtwd2, Atr, 1700065D16Rik, Ift54, Sycp2, Rubcn, Rpl5, Atp10a, Stard3nl, Arhgef5, Tigar, Lmbr1, Kif3b, Inip, Snapc1, Prdm5, Zfp180, Traf7,
Mmaa, 9130401M01Rik, Tfdp2, Eri3, Afap1l1, Acbd3, Eif3f, Aspm, Ly6e, Kcnip1, Fbxo31, Clptm1l, Calb2, Prdm4, Gpx7, Ablim1, Stimate, Ccnb2, Sacm1l, Selenof, Riox2, Klhl32, Iars2, Hs2st1, Tnrc6a,
Stambpl1, Mrpl15, Glrb, Acot6, Pdia5, Lrrc36, Kctd19, Lrp13, Dguok, Rnf24, Ndufab1, Leprotl1, Immt, Eif5a2, Selenos, Nipa2, Med4, Gcfc2, Cspg4b, Ccser2, Recql, Mapk8, Lama1, Golt1b, Eaf2,
Bag2, Vcpkmt, Tbc1d10a, Prepl, Mapk8ip3, Camkmt, C1qbp, Slc16a10, Rpia, Ripk2, Mkrn2, Cog7, Ckap2, Anxa2, Tmem267, St6galnac3, Rasgef1a, Ephx4, Tspan11, Snx14, Nav2, Zfp248, Vcl, Cep250, Tacr3,
Ric3, Ramp1, H3c2, Gpr156, Romo1, Nfs1, Dennd6a, Zswim9, Tmem33, Lig1, Hcfc2, Tmem231, Rasef, Pus3, Moxd1, Haus6, Gpatch3, Ddx25, Cstb, Cenatac, Smyd5, Phactr2, Mapk1, Gab2, Xpa,
Rock1, Fgl2, Chmp7, Cetn4, Bbs12, Slc24a2, Lhcgr, Gxylt2, Stk31, Mycbp, Krtap4-13, Krtap4-20, Elof1, Cyria, Tmem275, Stmp1, Zkscan2, Ireb2, Gmeb2, Zbtb43, Vta1, Tmem117, Rbm22, Rapgef6, Psmd6,
Psen2, Sdr42e2, Triqk, Slc1a1, Pacc1, Kcnq2, Fam3c, Chuk, Arhgap28, Tars3, Pstk, Prkcq, Pcnp, Kcnt1, Esyt2, Ube2d1, Spag1, Slc35e2, Ift81, Wdhd1, Socs4, Slain2, Scrt2, Necap1, Grid2ip,
Ecrg4, Alox5, Akip1, Wasf3, Syne2, Spata6, Rap1gap2, Layn, H2-Q9, H2-Q7, Eif2ak3, Cdkn2aip, Actr1b, Xrcc6, Slc30a4, Slc25a32, Reep1, Mdm4, Krtap9-21, Desi1, Dclk1, Dcaf13, Colgalt1, Clmn, Zfp612,
Zfp57, Snrpa1, Rbm34, Plekhd1, Hsd17b12, Gtf2b, Gabrg3, Edem2, Ddx4, Zdhhc3, Ppm1d, Fstl4, Exosc7, Esyt3, Bpnt2, Stxbp5l, Rundc1, Ptges3l, Psma3, Ilkap, Gars1, Eogt, Acin1, 1700123O20Rik, Sohlh2,
Ptx3, Pld6, Nudt1, Mfsd2a, Far1, Egflam, Qdpr, Phf20l1, Osbpl1a, Niban1, Mettl2, Map9, Gpatch8, E2f6, Drd2, Dpy30, Ascc3, Mettl24, Golga5, Errfi1, Slc44a2, Sgk3, Pigk, Myl12b, Fam184b,
Dnm3, Zfp105, Rragc, Prkg2, Nagk, Mib2, Fubp3, Fam76a, Ehd4, Bloc1s4, Tor1b, Slc26a4, Sh3bp2, Rnf225, Pxk, Ppp2r1b, Oxr1, Dpy19l2, Bcl2l13, Akap10, Spag16, Shq1, Pgm5, Palld, Otop1,
Heatr5b, Gpatch11, Gmnc, Fnta, Fbxo28, Fam174b, Cerkl, Vamp9, Sap18b, Sap18, Gmcl1, Dpp8, Cmpk1, Clptm1, Washc2, Vps39, Prickle1, Nfe2l3, Mtln, H3c7, H2-Q1, Dennd2d, Tspan13, Snrnp48, Pigw,
Phc2, Ola1, Myo19, Kctd13, Ints12, Gstcd, Krtap2-20, Fbxl7, Dnajc10, Wdr43, Plaat5, Pabpc2, Hddc2, Asph, Tnrc6b, Slf1, Ptchd4, Ppp1r2, Dact2, Ap1s3, 2210408I21Rik, Vrk2, Sec23ip, Qsox2, Slc66a3,
Pdcd2, Lamp1, Hspa4l, Bloc1s5, Vkorc1l1, Vat1l, Tspyl1, Steap1, Prex2, Kcnb2, Dynlt2a2, Dynlt2a3, Fgfbp3, Fbxo27, Fam174a, Slc11a2, Phldb2, Pgm2, Ostm1, Dennd2c, Arrdc4, Rrp12, Pstpip1, Gid8, Fam178b,
Exosc8, Dido1, Cpe, Alg5, Adcyap1r1, Actn2, Abcg8, Trub1, Slc4a7, Skp2, Pigm, Lmbrd2, H3c6, Grik2, Galnt12, Tsg101, Gfpt2, Gabra5, Fgf12, Vps8, Tspan15, Snrpb, Seh1l, Mthfd2, Hrh1,
Gm33989, Fndc1, Emb, Dcdc2c, Cep126, Bmp8a, Tma16, Slc3a2, Ncoa7, Ipo7, Hdgfl1, H2bc6, Fam162a, Dnajc8, Dnah9, Clic6, Cfdp1, Mix23, Atp5if1, Ak3, Zfp28, Wipf1, Uba5, Tango6, Ssr1,
Spesp1, Setdb1, Selenot, Gopc, Fgf5, D430041D05Rik, Acad11, Vps29, Tbc1d15, Syk, Rad9b, Pyurf, Ptpre, Prrx2, Pikfyve, Nsfl1c, Ngb, Idh1, Hycc1, Cacybp, Map2, Krtap2-22, Cdhr1, Ank2, Vinac1,
Ttl, Tex30, Strn, Rufy2, Pgam1, Orc4, Mylip, Mbd5, Grb14, Ggact, Fam181b, Akr1b1, Ermardl2, Tnip2, Shld2, Rapgef4, Mios, Slc60a2a, Kcnk2, H1f2, Glud1, Fer, Coq2, Atad3a, Abl1,
Zfp982, Zfp433, Xpo6, Wbp11, Sfxn2, Rpl27, Rnf149, Nek4, Gm3488, Gm32687, Dnajc13, Crbn, Bsn, BC049715, Asb8, Arl3, St8sia6, Spice1, Slc6a1, Sh3d19, Rftn1, Nkx3-1, Nipal4, Mthfd2l, Csgalnact1,
Adamts17, Yaf2, Tuft1, Trmo, Trim37, Tpst1, Syt10, Scai, Proser2, Ppm1g, Phykpl, Mrps35, Mcm6, Guf1, Drd1, Dhx9, Dhx15, Cdr2l, Calhm6, Bri3bp, Stip1, St6galnac2, Sephs2, Sav1, Rimkla,
Pcdh9, Hsph1, Gpr83, Gpr45, Gna13, Gm4925, Elac1, Arl1, Ank, 4833439L19Rik, Vsx1, Vps26a, Txndc5, Pwp1, Mmd, Kcnv1, Hint1, Gm5784, Fermt1, Ehd3, Dennd1a, Crtap, Cdca4, Cdc37l1, Ap1ar,
Topaz1, Tgfb2, Tcta, Stac, Rhoa, Rab40b, Ppp1r12a, Ndufa10, Matn2, Map3k4, Gmds, Dse, Timm8a2, Slirp, Rpf2, Phf7, Nrp, Mad2l1, Lrrn1, Gdi2, Dusp10, Cep55, Cdca7l, Bap1, Atad5,
Alkbh1, 1700056E22Rik, St8sia4, Schip1, Npc1, Med17, Cc2d1b, Anapc7, Tcf20, Spcs1, Snrpg, Slc7a14, Rpl34-ps1, Rpl34, Pou2f3, P3h1, Nol7, Mmp28, Klhl22, Imp3, Glt8d1, Elavl2, Dscam, Dld, Disp1,
Abcc12, AU022252, Dync2i2, Tirap, Timmdc1, Soat1, Sipa1l2, Plekhf2, Mtrf1l, Mtpn, Lrrfip1, Lrrc3b, Lingo1, Kdm5a, Dmrta1, Diras2, Cep43, B3galnt2, Arhgap12, Adar, Susd5, Slc1a2, Rhbdd1, Npdc1, Krt7,
Hdac1, Golph3, Erich5, Elovl7, Eif3m, Ywhab, Ufl1, Tnpo1, Suco, Sgo2a, Sec62, Ptch2, Pgam5, Pcdha10, Nrxn1, Mtap, Igf2r, Gnal, Cep68, Asah1, Agbl2, Zfp660, Ttc32, Taf1d, Swap70,
Smc5, Sccpdh, Rps7, Prss12, Plk2, Otub2, Mbnl1, Map1lc3b, Gtf2ird2, Gltpd2, Foxred2, Eid1, Cox7c, Cacng8, Atf4, Asb1, Adam32, AU041133, Bkgd, Washc1, Rgl1, Rbms1, Rab3gap2, Mtch2, Mrps2,
Lingo2, Krtap28-13, Jpt2, Dipk1c, Degs1, Cst3, Creg2, Ahcy, Zfp26, Washc4, Uxs1, Trpm3, Tmod2, Stx7, Rgs7bp, Rcan1, Pogk, Pkd2, Noto, Lrrc59, Limk2, Khdrbs2, Greb1l, Gnb4, Gm5617,
Get1, Cwh43, Btrc, Anln, Anapc1, Adamts18, Acot5, Matcap2, Slc25a12, Shisal2a, Rhot1, Phgdh, Pdzrn4, Numa1, Nf2, Med21, H4c11, Fadd, Efcab6, Dbx2, Clcn3, Adss, Wdr93, Unc80, Tpp2,
Tmprss12, Tmem268, Tgfbrap1, St8sia5, Snrpe, Smim14, Rnf182, Pex11a, Nmnat1, Lzic, Knop1, Iqck, Gpsm2, Gnpnat1, Fyco1, Fgf20, Atf7, Aldh2, Znrf1, Serinc1, Sec24b, Plcg1, Parp12, Nsg1, Naa50,
Marchf5, Loxhd1, Klhl12, Kansl3, Inpp5f, Ildr1, Glp1r, Dennd1b, Dcp1b, Cpeb3, Cbx1, Bid, Atp6v1a, Zxdc, Noazfp, Zbtb44, Ttc39c, Trim7, Tdrd5, Afg2b, Sod1, Snu13, Snrpc, Slc35f3, Nipa1,
Miga1, Lsamp, Krtap9-1, Hmgcs1, Hfm1, Foxr1, Fam117a, Epb41l3, Chrna5, Ccdc112, CK137956, Bhlha9, Akap13, Vrk1, Trim59, Tmsb10, Thoc7, Tbc1d5, Slc6a5, Slc25a51, Raph1, Prdm1, Ppic, Plaat1, Osbpl11,
Nckap5, Map3k2, H2bc12, H2ac12, Ermp1, Dgkg, Col5a1, Cep85l, Bax, Ahsa2, Acvr1c, Actn4, Abcg2, Zdhhc21, Txndc15, Tpr, Slc39a9, Shisa4, Olfm1, Odr4, Nploc4, Nos2, Mfsd6, Htt, Gps2,
Fktn, Fbxo8, Fam107b, Exosc3, Erh, Dync1li2, Dusp11, Drg1, Dnaja1, Dis3l2, Cttnbp2nl, Cpxm2, Cep44, Casp7, Upf2, Rps13, Pde4dip, Papolb, Pak2, P4ha1, Glce, Fxr2, Fkbp9, Dclk3, Ccdc149,
Abraxas2, Bltp1, Xkr5, Txndc9, Tns3, Tamm41, Slc25a27, Relt, Rap1gds1, Prkar2b, Ppih, Pmm1, Pm20d2, Pggt1b, Opn3, Opcml, Mtfmt, Lgalsl, Eif5b, Cyp39a1, Cct8, Adam22, Abcb1b, A4galt, Trim58,
St14, Specc1, Snph, Rad23b, Rab5b, Prelid3a, Pkd1, Phc3, Nup107, Luc7l, Hpgd, Henmt1, Gm21297, Fads1, Exoc6b, Dscc1, Coprs, Chst10, Ca7, Anapc5, Zranb3, Unc5b, Traf6, St6gal2, Sri,
Slc44a1, Rhobtb3, R3hdm1, Pyy, Pgap2, Optn, Nup98, Ntm, Nos1ap, Mme, Klhdc2, Itprid2, H4c14, H3c3, Faxc, Sack1f, Evi5l, Ddx10, Ccdc91, Arf3, Agtr1a, Tube1, Ttc39b, Tax1bp1, Sdad1,
Prr23a3, Naa25, Lypd6, Lrig2, Gsto1, Fam32a, Fam229b, Faah, Erich2, Erg, Zfp655, Usp30, Tmem70, Tmed2, Sgpl1, Ptpn3, Pitpnb, Pet117, Pbrm1, Oxtr, Nol8, Lipt2, Kat14, Htra4, Hmgcr,
H3c15, H3c14, Gm10778, Ghsr, Fbxo22, Fbxl4, Fhip1b, Diaph3, Col15a1, Cenpp, B3gat1, Arpc2, Tnfaip3, Tmtc1, Rpa2, Rarres1, Pid1, Myo1b, Map6d1, Lhfp, Gpr75, Fbxw4, Dmrtb1, Tektl1, Birc6

Factor: Tox3 (TOX high mobility group box family member 3)
